Disease: arrhythmogenic right ventricular dysplasia 12
Species: Homo sapiens
Database: Alliance of Genome Resources disease annotations
Description: An arrhythmogenic right ventricular dysplasia that has material basis in heterozygous mutation in the gene encoding junction plakoglobin (JUP) on chromosome 17q21.
Identifier: DOID:0110083
Synonyms: arrhythmogenic right ventricular cardiomyopathy 12; ARVC12; ARVD12; familial arrhythmogenic right ventricular dysplasia 12
Parent terms: is a arrhythmogenic right ventricular cardiomyopathy; is a autosomal dominant disease
Evidence codes: IAGP association of genotype and phenotype; IEA electronic annotation

Associated genes (1):
- JUP (junction plakoglobin): implicated, IAGP | implicated via orthology, IEA based on Jup (Mmu)
